# maturation of LSU-rRNA

Organism: Escherichia coli K-12
Source: Gene Ontology annotations
Aspect: biological process
Evidence codes: IDA direct assay; IMP mutant phenotype

Any process involved in the maturation of a precursor Large SubUnit (LSU) ribosomal RNA (rRNA) molecule into a mature LSU-rRNA molecule.

Genes annotated directly (1):
- rnm (RNase AM): acts upstream of or within, IDA PMID:32343306; IMP PMID:32343306

Identifier: GO:0000470
Parent terms: is a rRNA processing; part of ribosomal large subunit biogenesis
